CUX1
Homo sapiens, Harmonizome dataset ChEA Transcription Factor Targets

cut-like homeobox 1. The protein encoded by this gene is a member of the homeodomain family of DNA binding proteins. It may regulate gene expression, morphogenesis, and differentiation and it may also play a role in the cell cycle progession. Several alternatively spliced transcript variants encoding different isoforms have been identified.[provided by RefSeq, Feb 2011] (NCBI Entrez Gene Database, 1523)

Link: http://www.ncbi.nlm.nih.gov/gene/1523
Set type: transcription factor
Association: target gene-transcription factor associations from low-throughput or high-throughput transcription factor functional studies
Measurement: association by data aggregation

Genes (2406):
TNFRSF21, ATL1, HS3ST3B1, BCL2L13, MED30, NBR1, CDC25A, POLD2, BCKDHA, EIF4ENIF1, TCL6, RXFP2, RND2, ADPRM, CDC5L, BZW1, SS18, GLRA3, C6, GSDME, GPR19, AIP, UPK1B, NFYC, GMDS,
DLAT, TMF1, TFEC, ABCE1, SLC52A3, COG7, NR2C1, LRR1, CD86, OIP5, SMCO4, ADRB2, NDUFAF5, EBP, TAT, BFSP1, NR1H3, IGF2BP2, TBC1D32, MCM10, NUP37, PKIB, AMY2A, ALCAM, STXBP4,
EEFSEC, HCN3, OPN3, PRDM13, RAPH1, AURKA, COMMD1, RASGRP4, PHF6, TXNDC2, PRICKLE1, ANP32E, TOMM40, CYSLTR1, KAT7, HADHB, FBLN5, UBE2D2, MAGEF1, HMGXB4, SLC1A3, SYPL1, BMX, ANKRD13A, CWC15,
GTF2B, ARF1, OCLN, POPDC1, ZBTB11, ZNF345, TSLP, CDC42, VPS9D1, ALPL, CAPN1, C4A, TESK2, MAP3K7CL, HAS2, APLN, FARSA, BTBD3, ITSN2, SERPINB8, BDKRB1, TRPC4, CGB3, RPL3, PURA,
EPN1, PTGR2, IGLJ3, PTBP1, HSD17B4, ADGRF4, ZBTB17, CD1C, SRSF3, GIMAP8, SUCLG1, SRF, VSNL1, DDT, UTP3, PTBP3, CTF1, AIMP2, PCDHB13, DNAJC3, EEF2, CENPQ, PPP2CA, MRPL1, SAP18,
CD22, ENO3, RPS11, HTR7, RBM23, ACSL5, KIAA1143, ANKRD10, ANXA7, BAZ2A, BPIFC, PSMA1, EHF, ITGB1, TBC1D20, MAEA, DST, SDR9C7, ZNF223, SLPI, ATP6V0D1, ZNF77, ENO2, IL13RA1, STX10,
ZNF106, H2BC26, SASH3, DAD1, APBA2, PTMA, MRPL43, COPB2, SMARCA4, DNM2, SMC2, ADIPOQ, CLU, ACKR1, GPR65, KCNK9, PRKD3, TTC21A, VWA7, LOXL4, MUCL3, ETFDH, CDIP1, IMP4, SLAMF1,
LCOR, CCT3, NKAIN4, ESD, SLC23A3, SOD1, MYC, CPSF2, PMCH, GSTM5, CCSER2, EPPIN, AQP5, SLC26A10P, CLN6, PRKAR1A, YIPF3, MAPK15, GARS1, ZKSCAN8, HOXB5, SSTR1, SCN10A, CDK14, SCOC,
NT5C3A, ATF7IP, KCNIP3, CCNG2, PTK2, NCAM1, CYB5B, ABCC11, TRADD, SCGB3A2, LIAS, SIL1, UQCRB, ING3, IER2, RNF144B, POLA2, AASDHPPT, TPX2, KCNJ10, NKX2-3, GH1, EMP1, COG3, SMO,
NCOA5, SCG5, MICB, PIK3R1, MRTO4, NDUFV3, CHFR, GYG2, PRKCI, CD163, MPI, CLCNKB, POLR2L, IFNLR1, SSTR2, ERAP2, CEP170, ADA, TPCN1, RNF44, NUBPL, GATAD1, SLC31A1, ABCC4, MAX,
OPA1, EIF4A2, MDH1, GNRH2, RBBP7, INPP5A, MTR, VBP1, SEM1, DNMT3B, PIM2, NEK6, TNFAIP3, GRB2, RPL18, ODF4, CSNK2B, TENT4A, HCG4, LSM5, LPAR6, NRSN2, SNTB2, RNF13, RPL31,
RDH11, ATF7, MRPL30, ACTR1A, NDUFA7, RPS6KL1, TJAP1, PEX6, DRC4, MMP10, SPAST, RAP1B, EDNRA, DSC2, ITK, ERCC4, MIPOL1, U2AF1L4, ATG4A, OGA, SERPINI1, LOC284837, ABHD16A, SLC12A9, CXCL16,
GLB1, HNMT, DHRS9, TAF6, DCSTAMP, GAS7, GIPR, SPG21, CKLF, FAM171B, UGT2B7, HIPK2, GSX1, RPA2, FUT8, PRSS2, CRYGA, FECH, OR2C3, PSRC1, ACSM3, PDLIM2, CAVIN1, SIX4, H2AC18,
HLA-A, KEAP1, TAGLN2, TBP, PMPCB, NEK11, MVP, PPIL3, PPHLN1, ZNF8, PEX7, SNIP1, IMP3, PAM, EHD4, SELENOH, ELL2, SMYD1, NUDT21, TAS2R8, SLC7A6, SMAP1, TXLNG, RPS4X, BSG,
HSD17B7, COQ4, CYTIP, HNF4A, KIF3B, KIF15, APOBR, MYL5, MOCS1, ACYP2, HCRTR1, TOGARAM1, SELPLG, MAN2C1, TAPBP, GRIK2, SCGB1C1, TBC1D3, CCT7, IL5RA, AP4M1, KLF9, LINC00852, SHISA5, NDST4,
BIRC3, SREK1, CP, FANCD2, NAP1L1, SKI, PPP2R5B, RAVER1, CLNS1A, LAPTM4B, ZNF445, TIMM8B, PPP5C, NUP88, SUPV3L1, TMPRSS3, FANCM, PGLYRP4, IL33R, DCK, PRRG4, SLC7A10, IKBKB, INHBE, P3H2,
ZFP28, RAB36, PSIP1, RGS13, KIAA0930, DR1, XPO7, CLCN1, C1R, ZNRF1, SLC7A5P1, TPP2, SUB1, PMS2P3, CCKAR, TTL, GSN, PRICKLE3, TMEM50B, POLR2E, CGB2, ANGPT1, IMPDH1, SPINK7, SCAPER,
NOP16, H3C4, GNB3, NPFFR1, SPTA1, GTF2A1, MANF, PCM1, PRORP, C7orf25, B3GNT8, MANEA, TACR2, TNFRSF8, RAP1A, POLR1B, ANKFY1, SDCCAG8, LDLRAD4, STXBP3, DHX35, ANXA3, LUC7L2, SMC1A, PCDHB8,
FBXW5, SAMD4A, NDP, FOXG1, CSH1, ARID4A, GADD45G, ABCA12, CHCHD5, RUVBL1, WFDC11, RBMS3, STAM2, SPATC1L, PSMB2, HYCC1, KDM5D, GPC2, CEACAM5, ARHGAP26, TNFRSF19, FGFBP1, PPT1, ATXN1, PLEKHA3,
MRGPRX1, GNAI3, ZBTB7B, N4BP2L2, TRIM3, SDHC, PPP2R5E, RPS28, SVIL, CHODL, KCNIP4, URB1-DT, HSPA8, C6orf62, ZNF2, COLEC10, PHLDB2, RPS19, PDHX, ABCD2, DCTD, KCNJ16, COL12A1, GPR151, GPR39,
PHF20L1, NCALD, RCL1, RFX5, NUP85, TULP3, CNIH1, HNRNPH1, GPC1, RRP9, PPIL1, ATAT1, AFG2A, GRWD1, TRIM38, ORC3, SLC9A8, RARS2, DUSP11, POLD4, PA2G4, DEF6, PMS2P5, H1-3, TRIM59,
GPR84, PI16, PANK1, LSM14B, MRPL37, HMG20A, CEP70, GNAQ, MLH1, SETDB2, ZXDA, IFIT5, DCTN3, COL14A1, EDN3, CDK5, WDR3, EEF1E1, ATP5MC3, JUNB, DTYMK, NLRX1, UNC93B1, S100A6, LTA4H,
MS4A1, C8G, HIBCH, NPR3, MITF, RING1, WBP2, MSMB, PSENEN, H2BC12, AIFM1, VIM, FOXP4, EDARADD, DUSP22, CLDN17, TM2D2, SYT7, RABL2A, PCDHB5, PTOV1, SH3GL1, KHSRP, PBK, LINC00312,
PGLYRP1, CCPG1, BPTF, SLC6A14, TNFSF4, LGR6, ENPP1, RPP30, UBE2D3, PAN2, FMO4, ZNF217, NUP62, RNGTT, WNT4, CEPT1, LIMA1, RAD23B, NPTX2, P2RX3, MICA, SETMAR, HNRNPC, ATAD2, TRABD,
SNRNP70, CALCB, OR5P2, TSPAN3, SLAIN2, MARCKS, HAT1, PCYT1A, SYN3, ZBTB8A, TSSK6, BLK, MPPED1, GTF2H3, LNX1, OSGEPL1, PRO2012, POU2AF1, ZRSR2, PITHD1, EMG1, GPR183, LENG1, GPC6, NCSTN,
PRCC, CCN5, SLC39A9, CUTA, FEM1B, ZNF205, LRIG1, CCNB1IP1, HOXA2, GMFB, SEC61B, MRPL27, ZRANB2, CACNB2, GABRP, PCDHB7, CCT6B, RALGAPB, RAB6B, SCO1, RPL37, ATF6, MUS81, FBXW2, C1QB,
POFUT4, TM4SF4, SMC4, NINJ1, NISCH, AGA, KYNU, AMH, POLR2A, TEAD4, PTPRC, ZBTB41, DCAF11, POLR3C, AP5M1, APOL5, LGMN, ADK, ZFP36, GNAI1, NRM, ARF4, NAIP, RASIP1, GNAI2,
FTSJ1, ITPA, ARIH1, TATDN1, PPP3CB, NR1H4, SCP2, SLC35B1, CD59, ARHGAP18, ZNF226, ZNF473, CREB3L2, THEM4, NOS3, HIPK1, ZNF410, LDHAL6B, LTBP2, MPZL2, MSANTD4, RPL27, CENPL, EXO1, KRR1,
UQCRH, RAMP1, TRIM4, ANGPTL1, SEH1L, SYDE1, THAP6, CEBPZ, SCFD1, ZNF317, DHX30, BRK1, STXBP5, PRDX1, BCAS1, HTRA1, G3BP2, MON1B, ILF2, POLR3E, PPFIA1, PLK2, TMEM97, GIMAP1, CCL2,
GRPEL2, ELAC2, GIMAP5, RUBCNL, PRRC2C, CLECL1, SOX8, SLC67A1, TREML2, CTH, GTF3C2, DCP1B, ITGBL1, FLT4, PDK1, TUBGCP4, HTR4, SPZ1, TNFRSF14, PNP, THAP10, HRG, SPATA16, DDHD1, GOLT1A,
SLC36A1, ADRA2A, SELENOK, LILRA3, ROBO4, AJUBA, CD84, TRIM55, RNF38, TFIP11, GTF3C6, PRPS1, TADA1, MB, MYT1, IPMK, PPP1R1B, CCRL2, TBL1X, ZNF143, MRGPRX3, CFHR4, MED27, VTI1B, PPARG,
PTF1A, TBL2, INSM2, AARS2, RUNX1T1, NMNAT2, LMNB1, CD14, SF3B3, VPS33B, NUP160, DEPDC1B, GET3, ZNF439, FAS, TTC3, IPCEF1, VEZF1, NUP43, CYP3A5, EEF1A1, CGB5, RAB14, IGL, TGFBR2,
IL2RA, MFN2, CREBZF, TSG101, PABPC1, ADPRHL1, BLOC1S6, TIMP3, CNTNAP4, PRC1, POLDIP3, ARV1, RIOK1, PDCD4, MT1G, CSGALNACT1, ASB10, TOPBP1, PON1, CAVIN2, ZNF286A, LRRC8B, DPH3, ERP44, ARHGDIB,
CAD, NOS2, GTPBP1, DNAJC1, LY6D, H3C3, CSN2, RAB5IF, POLD3, ITFG2, C1S, DLGAP1, EDEM2, TPRA1, SFPQ, PIGN, VNN2, MAF1, PREX1, YWHAZ, SURF2, ARPP21, CDH22, PRADC1, DCLRE1B,
MTFR1, ATP6V1F, TNFAIP6, THAP4, PDCD10, SEMA4C, PRDX5, H2BC14, GOLGB1, CDK11A, CREB3L4, SOX11, BLM, RAPGEF6, RPP21, HLA-C, SMIM3, GALR3, PLSCR2, RPP25L, OPA3, H3C8, MGP, PSMD13, ZSWIM3,
RAB30, ARFGEF3, RTKN, CKAP2, DNTT, DNAJB1, CDCA3, H4C8, H4C2, AP3M1, IFIT2, BCS1L, KIAA0586, ARL2BP, ACTA2, ZFPM1, ZDHHC5, TSEN15, RANGAP1, SORBS2, POLA1, HMGCR, ZFYVE26, NBL1, C8B,
SLC9A6, GNAT2, IL24, KITLG, SLC8A3, MTRF1L, TERF1, ALKBH1, ADAM9, DCPH1, MOV10, TSPYL4, TRIP11, GPALPP1, VCP, DPM1, LMO2, PDE10A, ABCA7, NUBP1, COX7C, RACGAP1, UBE2M, VWA5A, CSNK2A2,
LIN37, MORF4L1, FKBP8, CDCA7, MFRP, LMO1, LY86, GCSAM, CYP51A1, GRID1, GATA6, PHTF2, DCAF4, RND3, SLC17A6, DDX39A, MAST2, ZCRB1, BDNF, AGTR2, SLC39A14, MRPS24, CDC25B, TRAK2, TAS2R41,
CREB5, P3H1, MRTFB, RPL14, GZMA, ADAM22, UVRAG, AIG1, RBM6, TMEFF2, EMP3, SOX4, CES2, RNF121, DCUN1D1, FGF12, NAT8B, TAS2R60, NEK8, OLIG2, SLC16A6, DDX23, DDIT4, ZMYND12, PLOD3,
EDNRB, PSMD9, ZNF20, CNTNAP5, UTP14A, CRTAC1, TCIM, MPZ, CCNH, PLCB1, COL8A2, KCNN3, PSMD14, LSR, AGT, CAST, GARIN1B, PSMB5, SLC10A6, PPP1R3D, ARL6IP5, FLOT1, PALS2, AQP4, ACVR1,
PRAM1, ZSCAN20, PKLR, SRSF7, RPS24, UBL5, EGR2, SELENOW, GCNT2, SAT1, ORC6, HLA-B, IQGAP1, ZNF101, USP5, DLEU1, SLC19A2, RCBTB1, EDC4, RPS27A, CD79B, MTF2, TM4SF1, CCNG1, UBQLN2,
KPNA6, DNAJA3, FKBP3, SYNJ2BP, TACR3, KIFAP3, ESYT1, SCO2, STK24, SRSF1, NDUFA13, RBBP5, CHEK1, PAFAH2, GLCCI1, PLPP5, ZBTB46, NAA10, RABGGTB, MRGPRX4, UBE2V1, MVK, DDOST, SP2, ZC3H13,
AMOTL2, CHST5, ZMYND8, APOL1, HNRNPH2, SPAG5, ZMYND11, LHB, MGST3, HSPA5, FKBP7, PPME1, COMMD7, ZNHIT1, EIF2B5, PTPRR, RTN1, CYP46A1, LRRFIP2, FBXL8, XPO6, MMAB, PGBD2, NKX3-2, CDH12,
EYA4, FCRL1, SCFD2, APTX, FILIP1, FABP7, WNT6, PPM1G, KRT26, PPP4R1, ZNF271P, ELAPOR1, FPGS, VANGL1, CD2AP, BCO2, UBE3D, EPB41L2, CHRNA6, TMBIM6, RTTN, TAPBPL, DRD3, MIP, DGKZ,
CUX1, COPS5, TAF15, PLA2R1, KRTAP1-5, ABCB9, TRIM2, BANF1, CDK2AP1, UTS2B, SEMA6C, CENPF, SH3PXD2B, PKHD1, CD53, TROAP, MAP1S, ZNF33B, OR2H1, EPS8L1, SPTSSA, PHTF1, PI4KB, FBXO4, BBS2,
CLDN4, ATRX, SNRPB, CEP350, CLUH, ZNF234, AMBP, KRIT1, ERAP1, MMP23B, ENG, PRDX3, CD1A, ADCK2, SERTAD1, ZNF346, POC1B, ZNF875, NUDT14, FCER2, NNT, ARL5B, RIF1, CD180, ID3,
PIGM, FAM153A, APCS, RGS2, DBT, TXNDC12, PCDHB15, SRRT, NME2, GPR141, KCNE1, GPANK1, MSH6, ABCA8, ARFGEF2, TNK1, DERL2, ST6GALNAC3, DCN, DCLRE1C, SCAND1, RNF139, EIF2AK3, S100A9, CDC7,
ASB3, NHS, NXT2, TENT5A, ZBTB14, NAP1L2, ARL5A, CLCN3, MAD2L1, PRAME, SLC39A1, TSPY1, GOLGA2, SOX5, SLC2A2, H1-1, RNF17, TRIP10, EVC, PDLIM4, WASHC5, EGR1, YBX1, MECR, LCK,
CAGE1, IPO8, COP1, PXDC1, PLCG2, COX6C, PEX26, TIMM10B, ARHGAP32, RBM8A, MRPS9, TUBA4B, ROBO1, H3C10, ZP4, KCNS1, SNX13, PGR, THEMIS2, MT1X, LBR, PPP2R5C, PIGS, SNAPC4, RNF128,
SRP9, GUSB, RACGAP1P1, MRPL11, AP1M2, ANTXR2, DUSP18, MYLK, BANF2, FETUB, SALL4, MTMR8, MAPKAPK5, PPP1R11, PARG, ALDH5A1, SERINC1, CAPN2, ANKRD17, LAT, C14orf119, RPL23A, PPM1L, ITGB1BP2, STIP1,
FBXO34, HBP1, PTHLH, CPA4, PRPF31, KLHL7, DDX18, ARHGAP11A, NOAZFP, RPL28, COPS7A, SLC2A1, GPER1, HNRNPR, ZNF28, NUDT2, RUNX3, UFD1, SIGLECL1, YY1, TRIM31, STAT5B, EPHA3, TREX1, SMOX,
PARK7, MSH4, LCA5, ADGRG1, GLRX, DUSP10, FCSK, CTNNA3, PRDM8, TP53INP2, TAB2, DACH1, LAPTM4A, UPK1A, SYTL2, MTREX, TYK2, ERMAP, MEGF10, PPP1R2, LSP1, TCERG1, CXXC1, DUSP5, ST6GALNAC6,
USP25, PDE6D, DLEU2, ANXA5, SLC12A5, H2AC12, PMP22, FLNA, PMM2, MEFV, BEND6, TIMM9, KLHL6, FUT3, POLR3K, P2RY8, PRP4K, AKAP1, HSPA6, DUSP4, YIF1A, MTMR11, USPL1, PIK3CG, CYP21A2,
PDE11A, OLFML3, CCL3, TUBB7P, NFXL1, FIGNL1, CCNI, PGBD4, ELK1, RWDD1, SUFU, HARS2, IFI6, TXNDC9, TGFBR1, CXCL1, MGARP, STAG2, ARMCX2, RPS6KB1, UBE2S, MGAT1, NGDN, FLJ38379, FKBP5,
WFDC9, ETV1, SCN4B, DDX50, CSHL1, TPR, CELA3B, STX2, CD151, CDK2, CETP, CENPV, ACAP3, MSL3, RPS8, WIPF1, PCK1, CYP2A7, SLC22A5, COPS3, RP2, PLEKHA8, PRICKLE2, PHIP, CRKL,
SORT1, SLC35G5, GLG1, ITGB7, PLK3, ROBO3, JTB, NSMF, NPPA, NKRF, CNTROB, NNMT, RHOJ, TOB2, TAF12, ID4, PIGC, ESR1, RIN1, ST3GAL6, AKR1C1, COPZ1, HSPA13, SLC25A13, MBD2,
RAC2, EIF4E, KDM2A, BRF1, ULBP1, TAF9B, IFT52, CA1, ALDH1A2, NDUFS2, ZDHHC2, ZNF384, ELMO1, SPDYA, RNPEP, HBG1, ATP11B, WWP2, APOF, ZNF300, VRK3, TSNAXIP1, HSD3B2, TEDC1, ATP2A2,
IKBKG, KIFC3, CDC23, PSMB1, ADGRG7, TRPV6, KHNYN, PSME2, MCM7, RRP1B, FCRL5, CASP2, LEAP2, UGGT1, RANGRF, PSMC4, PCDHB16, CAVIN3, CCL28, GPR3, ST14, ABHD2, MTBP, GARIN2, CD200R1,
LATS1, MNS1, CACNA1E, DSCR8, SRP14, KLHL40, UROD, FGF21, PEX13, NOLC1, CD99L2, RUFY1, H2BC5, PACSIN2, HSPA1B, MCUR1, ZBTB22, NLRP4, RC3H2, IGBP1, COX6B1, HMGN1, DAZAP2, LRRN2, NDST2,
H2AC20, PRPSAP2, POLR3A, VPS41, ARL4A, PPOX, RPF2, HOXA11, CXCL2, GTF2F2, MICAL1, ZNF451, POMZP3, RNMT, RPA3, CAPRIN1, TGM7, SPRY1, APBB3, PDE5A, IFNE, CARD11, GNE, THAP12, RCN1,
CXCL3, RARB, SLC60A2, CD80, FURIN, TMEM14B, CSF1R, KCTD15, TRPC4AP, TMX4, CSRP3, CRIM1, TNNI3, NSFL1C, H4C6, IGF2BP3, PUM1, ART1, NOD1, EMC1, TBX2, STK11IP, ATP5MC1, FBXO16, TSPO,
ABCB8, PQBP1, MYH10, ZSCAN31, CCT8, DTD2, STRC, TTC39A, GPN1, TMEM245, SYVN1, EFTUD2, PSMB3, HOMER3, SYNPO, GALT, TAS2R40, MEOX1, ZW10, RTN4, ACT, TNNC1, MORF4, CD68, ZNF222,
EFNB1, MAP3K5, CCN2, DYRK1B, HIVEP3, B4GALT2, CD226, PPP1R36, DYNC1LI1, EML4, EVI2B, MMP12, CDCP1, HNRNPK, CGRRF1, ARL6, TP53TG3, PCDHB3, PHKA2, PARM1, FKBP1A, LAPTM5, MMADHC, CILK1, RAB27B,
OR2F1, ATF5, SPATA4, NBN, GALK2, TNFSF10, RAB11A, GNMT, SMG1, NEFL, TAF11, XRRA1, POLE2, CUTC, CDH2, FCER1A, TCOF1, PCDH11Y, KMT2C, FAM162A, BACH2, VAMP5, SLC23A1, RGPD6, NAALAD2,
CSTF2T, PAXBP1, ZNF23, RPIA, PPM1H, IL1A, THBS1, GHRL, PTGFR, EIF2S2, ADAM10, ATP5F1B, MAGEA3, RHEBL1, VAMP1, LOXL3, EPB41L1, TWNK, DGKD, MCM2, TEX261, DKK4, SIX1, PABPN1, TSC22D3,
PMCHL2, TGIF1, RBM48, UBR1, PARD6A, TLR9, YTHDF2, KLRC4, BRD1, MRPS18A, FLVCR2, ASPM, MTMR4, CD3E, TAAR6, RPS18, TPST1, SLC17A8, OS9, FADS2, TRIM23, KMO, XPO1, BCL2L12, ACTR8,
PDCD7, NEMF, TUBD1, MMUT, MATN1, COX6B2, SSX1, GNG2, DOK5, NT5C1B, TMED1, SOX30, SCYL3, SLC6A16, RRAGC, PARP3, CDC45, BMF, TRUB2, TOMM70, KHDC4, CST8, FDFT1, PARP11, PLPP1,
SF1, POLR2H, MADD, ABCC1, ARL1, RCHY1, DCAF12L1, ZNF467, MS4A8, MRPL9, MED14, IFT74, PTPN22, CA6, RSRP1, GSTT1, MAPK6, NOC3L, STIM2, RIPOR3, EXOSC9, TBXAS1, CCDC28A, BCAR3, CNR1,
APOL3, CCL17, ALG3, FAM114A2, GJD4, USP2, OSBPL10, TGS1, PNPLA8, PDE7A, LRP3, CHI3L1, BTG2, CABP2, QDPR, FBLN2, NEDD9, RBM3, RNASE2, POSTN, RAD51, PMFBP1, TMEM47, OTOF, ZDHHC7,
ZNF280A, NFIL3, GGCT, HSP90AA1, SCIN, WNT10A, SLC2A3, MTERF1, DACT1, RPL21, TBXA2R, GPC4, XRCC4, RPS16, ERAS, EGLN2, ARHGEF2, BRD2, PLAC8, NFKBIA, GABARAPL2, TNNC2, SSH1, FABP5, MGAT4B,
CDC25C, CHMP3, TRAPPC1, SCGB1D2, PDXP, ANAPC10, FCRLA, HSPBAP1, RBM7, HDAC1, AP2A1, FOXN3, AKAP13, TXK, MGAT4A, CAMKK1, MAGEA2, RPL17, MBNL2, RPS6KA3, LIPT1, TXN, ADIPOR1, FH, XRN2,
CSTB, KIRREL3, HMGB2, DMP1, CBX5, GRK5, GZF1, TP53, SRSF8, LORICRIN, CALM2, TCF4, PTPRO, HOXD3, RGS19, CMTM8, FMO1, SARS1, KDM5B, SPN, CCDC50, AATF, FAM13B, MEIS1, FCGR1A,
ANGPT2, KCNE4, SNPH, MAP3K7, GBA1, CFL1, PFDN1, CAPN11, MFAP3, STX12, TLR4, PKNOX1, MIA2, ANO2, DHX38, BLZF1, SMAD9, MYNN, KNTC1, SCN7A, INVS, ARF3, DSCR9, CD3D, DNAI7,
TLR1, MFAP1, CDK6, AGPAT4, PRCP, CLDN12, RAB37, GBP1, RPL19, MRPS2, RGR, PLEKHB1, GCLM, UXT, CAPZB, RACK1, EDN1, BRI3, VPS52, LYN, SDHAF4, RPL22, MPHOSPH9, AP1M1, DNAL1,
SERINC3, TEAD2, PEA15, RHOBTB3, INO80B, ATOX1, USP32, UBXN8, PSAT1, DUSP21, RD3, MEF2D, EGF, TAS2R7, MED8, ATP6V1G2, PIAS4, BKGD, SLC35H1, CAMLG, ABCB7, AQP11, TRIM43, MCTS1, POU5F1,
PDE4D, ABCG4, RPS29, RFX3, ATP6V1C1, PSMB7, RIDA, NECTIN4, CSE1L, ZHX2, DDI2, TMEM131L, PXN, TCEAL1, H2BC15, TNFSF15, RBM39, SYNJ2, KIF11, ALDH7A1, PSORS1C1, SIVA1, HERPUD1, RNF6, H2AZ1,
HDAC8, BAG6, BBS4, FRG1, POLR2M, THAP9, POLG, AP3M2, STMN2, RAB5B, PRMT5, APOC1, SNW1, ARHGAP6, PNLDC1, B3GAT3, LOC158435, SLC18B1, ANO3, TMOD4, NMNAT3, SUPT16H, NCOA7, PJA2, CHRM2,
MIS12, ALG9, CAPZA2, OPRL1, F13A1, SLC25A1, ZNF398, ACAA1, GRHPR, MCCC2, NUMA1, PNN, SEMA3A, SNRPD2, SPINT2, PAICS, ARHGEF10, PMCHL1, CRISP3, TARDBP, KNL1, STXBP1, RTN4IP1, IL22RA1, CLPTM1,
LOC286359, FXYD6, KLK5, ANKS1A, DNASE2B, NKIRAS1, WBP11, MTOR, KBTBD3, APEH, TRIM41, PDSS1, AKT1, ADCY5, RPL36A, ASIC1, SASH1, KIR2DL4, PLGRKT, XG, TRIM44, SELL, ZMYM6, PRPF4, AP3S2,
SPP2, DOP1A, ZNF431, SOAT2, STRADB, CIB1, DNAJB2, SPIN2A, ARHGEF7, EIF3E, GJA10, CLTA, GRM1, DUSP8, RAB27A, MMP11, IFNA16, ALDH3B2, ATP7B, FLAD1, DGUOK, USF1, TIMM44, BTF3, PCMT1,
SEC22A, ITGB3BP, ADSS2, DEGS1, NIF3L1, HCST, STAMBPL1, TUBE1, PRLHR, ITGB2, TFAM, ALKBH3, COL23A1, RARS1, LRP11, NAP1L4, HADHA, REXO4, SLC16A1, LTBP1, MCOLN1, SDHD, ACHE, TRIM16, DNAAF11,
TTF1, CPT1B, WNT8B, MIB1, PPIH, JADE2, FZR1, LINC01547, METTL2A, MAP3K12, IGSF3, AQP8, PKD1, MTDH, SLC12A3, ABCF3, PRDM9, PTGS1, MYF6, SUV39H1, CCL8, AFF1, USP1, H2AC11, HS6ST1,
CEP68, G3BP1, MAML2, IL21R, XPNPEP1, FKBP14, RAP2C, DSN1, UBR4, TNK2, OR6W1P, SLC22A4, NEB, CD302, STAM, PILRB, GABBR1, WDR4, ZMPSTE24, ABCC5, IFNAR1, CABP1, CXCR5, PTPN2, WNT1,
CFDP1, FBXO24, TMEM208, FCGR2B, ANP32A, ELMO2, TNKS2, TRDMT1, PCYT1B, PAK2, DMBX1, PRMT1, DTNA, PEMT, HILPDA, DNAJB12, HNRNPL, VSTM2L, METAP1, HK2, PCDH10, SLX9, BPIFA4P, HHLA1, PART1,
SLIRP, GPR87, ELF3, ABT1, EID1, AMD1, H3-3A, EXOSC2, CRADD, TMEM63A, VN1R2, ZMYND15, GCLC, SMARCA2, ARF6, GTF3C4, MRPS30, HERC1, GTF2IRD1, TIMM8A, SERPINB6, NFE2L2, NUSAP1, CHAF1A, AUTS2,
GSTA4, SCAMP1, SKAP2, TWF1, TMEM184B, PATJ, FRS3, PRRG2, SKP1, HOXC11, PHF3, RUNX1, MYD88, CFAP68, CSTF1, SSX5, CLCA2, EPB41, ATP6AP2, RBBP6, BRIP1, PAF1, BBOF1, NDUFA5, USO1,
AK3, ENOX2, ATG4B, DCTN4, DUSP19, ELOVL5, MOCS3, BIRC2, PIN4, VN1R3, BRCA1, UHMK1, TSPY2, FUT7, MCM3, GPSM3, GCKR, UBXN11, DNAAF2, RNASEH1, RRAGA, UBAP2, SMC3, COQ6, JMJD1C,
BNIP2, CRLF1, DNAJC28, SATB2, OAT, KIF2C, BHLHE40, NDUFAF4, CLPS, PPIE, FER, ABLIM1, NXPH3, SGK3, PKN2, PPBP, C4BPA, POP1, VILL, BAMBI, ADGRD2, OXER1, DAB2IP, ACTG2, CRCT1,
SND1, CCNA2, HLA-DMB, RNASE4, MAGEA8, NOTCH4, CRISP1, ATP1A3, SLC18A2, MRPS21, LAMP5, MNAT1, MRPS27, PRPF39, CIITA, RHOH, CFAP298, TAF1A, IPO13, PMEL, XDH, RHCE, SSR3, GH2, KIF20A,
NRBP1, H2AC8, CAPS2, DOLPP1, RPL15, WTAP, ASPH, EGLN1, BCL3, PPIB, CAPNS1, CXCL12, NKTR, HDHD5, TIMM10, SRPRA, OLFM2, SEC23A, BTLA, NDUFA2, PKP2, SIN3A, DDX27, CCN3, RRP7A,
YAF2, H2BC3, SLC35A4, PFDN4, TSGA10, ARHGAP21, KIF9, MRPL42, ORC1, GOSR1, GTF3C5, KRTAP4-7, PMS1, GOLGA6A, UQCRC2, LIMS1, MGC40069, R3HDM1, APIP, THRAP3, STAG3, LRRTM3, NPY, F2RL2, TRAF2,
FGF9, IFI30, NEUROD6, PIP4K2B, H4C14, ASAH2, ERAL1, VPS45, CNOT3, LDLR, C2CD5, MGMT, SHC3, HHLA2, APOL4, NOP2, FOXC1, MRPS15, GPR161, MLIP, FRA10AC1, ADCY3, FGL1, DNAJB4, MAL2,
MED15, SLC39A11, SULF1, AFP, MEST, MRRF, OGT, SLC3A2, ELL, AXIN2, GRIA3, NBR2, OSBP, BEST4, CRELD1, RAB34, CLK3, ZNF585B, RPS13, MCRS1, PTPRF, SORBS1, C12orf57, FNBP4, NPAS3,
TIMM23, CTBP1, SLC38A6, ANAPC4, P2RX1, H2AC6, PHF20, NGF, MRPS33, DLGAP5, IFRD1, MAP4K5, NDUFAF7, TTC33, AGO1, CCDC88C, GNB5, LINC00339, SLC33A1, EIPR1, PSME3, NR1I2, YES1, EHD3, TSPAN4,
PREP, RASGRP3, ZSCAN22, MXI1, HINT1, ITIH4, B2M, TMOD1, AMY1A, FOXRED1, WBP4, TNFSF13B, CYP3A43, TMPRSS11E, POLR3B, CUL2, DEK, PAQR8, NDC80, RASSF9, ATR, CBR3, DEFA4, L1CAM, CFB,
ARMC8, SCGB1A1, NDUFB9, QRSL1, EGFL6, IRF2BP2, RSU1, ZBTB4, DLST, HOMEZ, RNF115, POLR1C, VAMP4, RPS12, IARS1, MEGF8, FLOT2, FGF5, LOC283887, NOSIP, GRIN2B, MRPS16, RBCK1, NUDT6, HELLS,
B3GALNT1, GAN, FAN1, PSMB9, LYZ, GLMN
